mucolipidosis
Homo sapiens, GenCC gene-disease validity submissions

Identifier: MONDO:0019248

Genes (1):
- GNPTAB (N-acetylglucosamine-1-phosphate transferase subunits alpha and beta): definitive (autosomal recessive, Myriad Women's Health)
